kinesin binding
Macaca mulatta, Gene Ontology annotations

Interacting selectively and non-covalently and stoichiometrically with kinesin, a member of a superfamily of microtubule-based motor proteins that perform force-generating tasks such as organelle transport and chromosome segregation.

Identifier: GO:0019894
Parent terms: is a cytoskeletal protein binding
Aspect: molecular function
Evidence codes: IBA biological aspect of ancestor; IEA electronic annotation

Genes annotated directly (2):
- PLEKHM2 (pleckstrin homology and RUN domain containing M2): enables, IBA; IEA
- SPAG9 (sperm associated antigen 9): enables, IBA; IEA

Genes annotated directly: enables, IEA (22):
ACTB, AP1AR, AP1G1, ARHGEF10, ATCAY, CIMAP3, CLSTN1, CROCC, KCNC1, KIF18B, KIF5A, KIFAP3, KTN1, MAP7D2, MAPK8IP1, MAPK8IP2, NEK6, PRC1, SHTN1, SNCA, SPTBN5, TTBK2

Genes annotated directly: enables, IBA (9):
IFT88 KLC3 KLC2 SYNE2 C15H9orf78 TOR1B MAPK8IP3 KLC1 KLC4
